GO term: ligase activity
Species: Candida albicans SC5314
Database: Gene Ontology annotations
Description: Catalysis of the joining of two molecules, or two groups within a single molecule, using the energy from the hydrolysis of ATP, a similar triphosphate, or a pH gradient.
Identifier: GO:0016874
Synonyms: synthetase activity
Parent terms: is a catalytic activity
Child terms with annotated genes: ligase activity, forming carbon-oxygen bonds (36); ligase activity, forming carbon-sulfur bonds (18); ligase activity, forming carbon-nitrogen bonds (30); ligase activity, forming carbon-carbon bonds (2); ligase activity, forming phosphoric ester bonds (3); proton-transporting ATP synthase activity, rotational mechanism (15)
Aspect: molecular function
Evidence codes: IEA electronic annotation

Genes annotated directly (2):
- CAALFM_C105610WA (glutamyl-tRNA(Gln) amidotransferase subunit): enables, IEA
- CAALFM_C104030WA (aspartate--tRNA ligase): enables, IEA

Further genes annotated to more specific terms (102):
- ACC1 (acetyl-CoA carboxylase)
- ACS1 (acetate--CoA ligase 1)
- ACS2 (acetate--CoA ligase)
- ADE1 (phosphoribosylaminoimidazolesuccinocarboxamide synthase)
- ADE12 (adenylosuccinate synthase)
- ADE5,7 (bifunctional aminoimidazole ribotide synthase/glycinamide ribotide synthase)
- ADE6 (phosphoribosylformylglycinamidine synthase)
- ALA1 (alanine--tRNA ligase)
- APG7 (Apg7p)
- ARG1 (argininosuccinate synthase)
- ASN1 (asparagine synthase (glutamine-hydrolyzing) 2)
- ATP1 (F1F0 ATP synthase subunit alpha)
- ATP14 (F1F0 ATP synthase subunit h)
- ATP16 (F1F0 ATP synthase subunit delta)
- ATP17 (F1F0 ATP synthase subunit f)
- ATP18 (F1F0 ATP synthase subunit i)
- ATP2 (F1F0 ATP synthase subunit beta)
- ATP20 (F1F0 ATP synthase subunit g)
- ATP3 (F1F0 ATP synthase subunit gamma)
- ATP4 (F1F0 ATP synthase subunit 4)
- ATP5 (F1F0 ATP synthase subunit 5)
- ATP6 (ATPase subunit 6)
- ATP7 (F1F0 ATP synthase subunit d)
- ATP8 (ATPase subunit 8)
- ATP9 (ATPase subunit 9)
- BIO4
- BPL1
- CAALFM_C101530CA (arginine--tRNA ligase)
- CAALFM_C102020WA (5-formyltetrahydrofolate cyclo-ligase)
- CAALFM_C112240CA (putative alanine--tRNA ligase)
- CAALFM_C113030CA (cysteine--tRNA ligase)
- CAALFM_C201530CA (glutamine-dependent NAD(+) synthetase)
- CAALFM_C203830WA (diphthine--ammonia ligase)
- CAALFM_C204380CA (tetrahydrofolate synthase)
- CAALFM_C208530CA (putative asparagine synthase)
- CAALFM_C300830CA (DNA ligase (ATP))
- CAALFM_C305760WA (phosphopantothenate--cysteine ligase)
- CAALFM_C501590WA (uncharacterized protein)
- CAALFM_C504710WA (glutamyl-tRNA(Gln) amidotransferase subunit)
- CAALFM_C600390WA (putative serine--tRNA ligase)
- CAALFM_C600500CA (NEDD8-activating protein)
- CAALFM_C601050WA (tyrosine--tRNA ligase)
- CAALFM_C603130WA (uncharacterized protein)
- CAALFM_C604510CA (uncharacterized protein)
- CAALFM_C701280CA (dihydrofolate synthase)
- CAALFM_C703640CA (asparagine--tRNA ligase)
- CAALFM_C703660CA (proline--tRNA ligase)
- CAALFM_CR02770CA (E1 ubiquitin-activating protein)
- CAALFM_CR03110WA (glutamate--tRNA ligase)
- CAALFM_CR03350CA (uncharacterized protein)
- CAALFM_CR03400WA (isoleucine--tRNA ligase)
- CDC60 (leucine--tRNA ligase)
- CPA1 (carbamoyl-phosphate synthase (glutamine-hydrolyzing))
- CPA2 (carbamoyl-phosphate synthase (glutamine-hydrolyzing))
- DED81 (asparagine--tRNA ligase)
- DPS1-1 (aspartate--tRNA ligase)
- DUR1,2 (bifunctional urea carboxylase/allophanate hydrolase)
- FAA2 (Faa2p)
- FAA2-1 (Faa2-1p)
- FAA2-3 (Faa2-3p)
- FAA21 (medium-chain fatty acid-CoA ligase)
- FAA4 (long-chain fatty acid-CoA ligase)
- FAT1 (long-chain fatty acid transporter)
- FRS1 (phenylalanine--tRNA ligase subunit beta)
- FRS2 (phenylalanine--tRNA ligase subunit alpha)
- GCS1 (glutamate--cysteine ligase)
- GLN1 (glutamate--ammonia ligase)
- GLN4 (glutamine--tRNA ligase)
- GRS1 (glycine--tRNA ligase)
- GSH2 (glutathione synthase)
- GUA1 (GMP synthase (glutamine-hydrolyzing))
- GUS1 (glutamate--tRNA ligase)
- HMA1
- HTS1 (histidine--tRNA ligase)
- ILS1 (isoleucine--tRNA ligase)
- KRS1 (lysine--tRNA ligase)
- LIG1 (tRNA ligase)
- LIG4 (DNA ligase (ATP))
- LSC1 (succinate--CoA ligase (GDP-forming) subunit alpha)
- LSC2 (succinate--CoA ligase (GDP-forming) subunit beta)
- MES1 (methionine--tRNA ligase)
- MIS12 (Mis12p)
- MSF1 (phenylalanine--tRNA ligase)
- MSK1 (lysine--tRNA ligase)
- MSM1 (methionine--tRNA ligase)
- MST1 (threonine--tRNA ligase)
- MSW1 (tryptophan--tRNA ligase)
- NAM2 (leucine--tRNA ligase)
- NPT1 (nicotinate phosphoribosyltransferase)
- PAN6 (pantoate--beta-alanine ligase)
- PRS (putative proline--tRNA ligase)
- PYC2 (pyruvate carboxylase 2)
- SES1 (serine--tRNA ligase)
- THS1 (threonine--tRNA ligase)
- TYS1 (tyrosine--tRNA ligase)
- UBA1 (E1 ubiquitin-activating protein)
- UBA2 (E1 ubiquitin-activating protein)
- UBA4 (Uba4p)
- URA2 (bifunctional carbamoylphosphate synthetase/aspartate transcarbamylase)
- URA7 (CTP synthase)
- VAS1 (valine--tRNA ligase)
- WRS1 (tryptophan--tRNA ligase)
